Organism: Mus musculus
Source: Alliance of Genome Resources disease annotations
Evidence codes: IEA electronic annotation

Associated genes (1):
- Ptpa (protein phosphatase 2 protein activator): implicated via orthology, IEA based on PTPA (Hsa), Ptpa (Dme)

Disease: Parkinson's disease 25
An early-onset Parkinson's disease characterized by mild to moderately impaired intellectual development that has material basis in homozygous or compound heterozygous mutation in the PTPA gene on chromosome 9q34.11.
Identifier: DOID:0070486
Synonyms: autosomal recessive early-onset Parkinson disease 25 with impaired intellectual development; PARK25
Parent terms: is a autosomal recessive disease; is a early-onset Parkinson's disease; is a intellectual disability
